Phenotype: negative regulation of neurogenesis
Species: Danio rerio
Database: ZFIN single-gene phenotypes, by affected structure or process
Description: Any process that stops, prevents, or reduces the frequency, rate or extent of neurogenesis, the generation of cells within the nervous system.
Identifier: GO:0050768
Synonyms: down regulation of neurogenesis; down-regulation of neurogenesis; downregulation of neurogenesis
Parent terms: is a negative regulation of cell development; is a regulation of neurogenesis; is a negative regulation of nervous system development
Regulates: negatively regulates neurogenesis
Aspect: biological process

Genes whose perturbation gives this phenotype (4):
- med23 (mediator complex subunit 23): (decreased occurrence) cf2Tg + MO1-med23 ZDB-PUB-150108-7; (decreased occurrence) cf2Tg + MO2-med23 ZDB-PUB-150108-7
- her8a (hairy-related 8a): (decreased occurrence) WT + MO3-her8a + MO4-her8a + MO5-her8a ZDB-PUB-110602-11
- hes3 (hes family bHLH transcription factor 3): (decreased occurrence) WT + MO1-her3 ZDB-PUB-110602-11
- nlk1 (nemo-like kinase, type 1): (increased occurrence) WT + MO1-nlk1 ZDB-PUB-100202-21
